Organism: Homo sapiens
Source: Harmonizome dataset GeneSigDB Published Gene Signatures
Set type: PubMedID
Association: gene-PubMedID associations by PubMedID of publication reporting gene signature
Measurement: association by data aggregation

Genes (29):
- CAD (carbamoyl-phosphate synthetase 2, aspartate transcarbamylase, and dihydroorotase)
- GPD1L (glycerol-3-phosphate dehydrogenase 1 like)
- MAF (MAF bZIP transcription factor)
- ELL2 (elongation factor for RNA polymerase II 2)
- MMP3 (matrix metallopeptidase 3)
- PTHLH (parathyroid hormone like hormone)
- PI3 (peptidase inhibitor 3)
- IL13RA2 (interleukin 13 receptor subunit alpha 2)
- S100A8 (S100 calcium binding protein A8)
- KRT14 (keratin 14)
- KRT16 (keratin 16)
- S100A7 (S100 calcium binding protein A7)
- APBA1 (amyloid beta precursor protein binding family A member 1)
- LGALS7 (galectin 7)
- EPCAM (epithelial cell adhesion molecule)
- DSC2 (desmocollin 2)
- SLC9A1 (solute carrier family 9 member A1)
- COL17A1 (collagen type XVII alpha 1 chain)
- S100P (S100 calcium binding protein P)
- LDB3 (LIM domain binding 3)
- CA2 (carbonic anhydrase 2)
- BNC1 (basonuclin zinc finger protein 1)
- PURA (purine rich element binding protein A)
- GATA3 (GATA binding protein 3)
- SFN (stratifin)
- KRT5 (keratin 5)
- CLDN4 (claudin 4)
- HBEGF (heparin binding EGF like growth factor)
- ERBB2 (erb-b2 receptor tyrosine kinase 2)

Gene list: 15930339-Table3
Study: PMID:15930339
Link: http://genesigdb.org/genesigdb/signaturedetail.jsp?signatureId=15930339-Table3
